Organism: Homo sapiens
Source: Harmonizome dataset GeneRIF Biological Term Annotations
Set type: biological term
Association: gene-biological term associations from literature-supported statements describing functions of genes
Measurement: association by literature curation

Genes (21):
TNF CXCL8 GHRL HPS4 TP53 PLEKHA7 FLT1 HERC2 CYP1B1 OCA2 BRAF PTGS1 SPARC CRP C1QTNF5 IL6 GHSR LOXL1 CRYAA APOE PAX6

Gene list: iris
The circular pigmented membrane behind the cornea, perforated by the pupil; the most anterior portion of the vascular tunic of the eye, it is made up of a flat bar of circular muscular fibers surrounding the pupil, a thin layer of smooth muscle fibers by which the pupil is dilated, thus regulating the amount of light entering the eye, and posteriorly two layers of pigmented epithelial cells. (BRENDA Tissue and Enzyme Source Ontology, BTO_0000653)
